BORC complex
Macaca mulatta, Gene Ontology annotations

A protein complex that is involved in positioning of the lysosome within the cytoplasm and which is composed of BLOC1S1, BLOC1S2, BORCS5, BORCS6, BORCS7, BORCS8, KXD1 and SNAPIN. The BORC complex recruits ARL8 at the cytosolic face of lysosomes and couples them to microtubule plus-end-directed kinesin motors.

Identifier: GO:0099078
Parent terms: is a intracellular protein-containing complex
Aspect: cellular component
Evidence codes: IBA biological aspect of ancestor; IEA electronic annotation

Genes annotated directly (6):
- KXD1 (KxDL motif containing 1): part of, IEA; IBA
- BORCS7 (BLOC-1 related complex subunit 7): part of, IBA; IEA
- BLOC1S2 (biogenesis of lysosomal organelles complex 1 subunit 2): part of, IBA
- BORCS5 (BLOC-1 related complex subunit 5): part of, IBA; IEA
- SNAPIN (SNAP associated protein): part of, IEA
- BORCS6 (BLOC-1 related complex subunit 6): part of, IBA; IEA
